Phenotype: gut epithelium
Species: Drosophila melanogaster
Database: FlyBase phenotype annotations (phenotypic class, or the anatomical structure affected)
Description: A tubular epithelium composed of a monolayer of cells. Different regions have different developmental origins. Both the foregut and hindgut originate from the ectoderm, whereas the midgut originates from the endoderm. A layer of cuticle lines the foregut and hindgut. In the midgut, a semipermeable chitinous layer, the peritrophic matrix, protects the epithelium from physical damage and regulates the passage of particles between the lumen and enterocytes.
Identifier: FBbt:00047166
Parent terms: is a epithelial tube; part of gut
Child terms with annotated genes: enterocyte (32); gut epithelial section (121)

Genes whose perturbation gives this phenotype (1):
- cbt (cabut): cbt<D41> (adult stage, somatic clone) PMID:33558234

Further genes annotated to more specific terms (126):
- abd-A (abdominal A)
- usp (ultraspiracle)
- Usp12-46 (Ubiquitin-specific protease 12/46)
- Rnf146 (Ring finger protein 146)
- rumi (rumi)
- if (inflated)
- Ets21C (Ets at 21C)
- LanA (Laminin A)
- Tsc1 (Tsc1)
- Atg101 (Autophagy-related 101)
- mir-bft (bereft)
- yki (yorkie)
- Chsy (Chondroitin sulfate synthase)
- ebd1 (earthbound 1)
- mys (myospheroid)
- aux (auxilin)
- mei-41 (meiotic 41)
- lab (labial)
- Atg9 (Autophagy-related 9)
- Mad (Mothers against dpp)
- mGluR (metabotropic Glutamate Receptor)
- Dredd (Death related ced-3/Nedd2-like caspase)
- Sox21a (Sox21a)
- scny (scrawny)
- TER94 (Transitional endoplasmic reticulum 94)
- key (kenny)
- dind (diamond)
- otp (orthopedia)
- Myo61F (Myosin 61F)
- Ilk (Integrin linked kinase)
- trr (trithorax-related)
- Oatp74D (Organic anion transporting polypeptide 74D)
- wg (wingless)
- Rel (Relish)
- kst (karst)
- Uvrag (UV-resistance associated gene)
- mir-34 (mir-34 stem loop)
- ecd (ecdysoneless)
- Cat (Catalase)
- Ras85D (Ras oncogene at 85D)
- ft (fat)
- cic (capicua)
- Acbp6 (Acyl-CoA binding protein 6)
- Targ (Tarag)
- Der-1 (Derlin-1)
- Diedel (diedel)
- wts (warts)
- da (daughterless)
- Sara (Smad anchor for receptor activation)
- Burs (Bursicon)
- Delta (delta)
- sina (seven in absentia)
- Madm (MLF1-adaptor molecule)
- Apc (APC-like)
- Stat92E (Signal-transducer and activator of transcription protein at 92E)
- CG9062 (uncharacterized protein)
- Phb2 (Prohibitin 2)
- sav (salvador)
- CkIalpha (Casein kinase Ialpha)
- Ret (Ret oncogene)
- ct (cut)
- Pvr (PDGF- and VEGF-receptor related)
- hh (hedgehog)
- SH3PX1 (SH3 and PX domain containing 1)
- gig (gigas)
- Eip93F (Ecdysone-induced protein 93F)
- Nrg (Neuroglian)
- PGRP-LC (Peptidoglycan recognition protein LC)
- tkv (thickveins)
- beta-Spec (beta Spectrin)
- CG32547 (uncharacterized protein)
- shg (shotgun)
- BubR1 (Bub1-related kinase)
- brm (brahma)
- cad (caudal)
- Hr96 (Hormone receptor-like in 96)
- H (Hairless)
- Src42A (Src oncogene at 42A)
- baz (bazooka)
- Tao (Tao)
- N (Notch)
- neur (neuralized)
- PGRP-SD (Peptidoglycan recognition protein SD)
- lin-28 (lin-28)
- put (punt)
- hpo (hippo)
- hoka (hoka)
- Pngl (PNGase-like)
- rk (rickets)
- PXo (P[[i]]-sensitive XPR1 orthologue)
- mew (multiple edematous wings)
- dsh (dishevelled)
- mir-958 (mir-958 stem loop)
- dve (defective proventriculus)
- Gp93 (Glycoprotein 93)
- bun (bunched)
- PEK (pancreatic eIF-2alpha kinase)
- Axn (Axin)
- Sulf1 (Sulfated)
- pie (pineapple eye)
- GATAe (GATAe)
- spen (split ends)
- Phb1 (Prohibitin 1)
- Pink1 (PTEN-induced putative kinase 1)
- acs (arcus)
- Sox100B (Sox100B)
- arr (arrow)
- sxc (super sex combs)
- Myt1 (Myt1)
- Raf (Raf oncogene)
- phyl (phyllopod)
- mtd (mustard)
- pHCl-2 (pH-sensitive chloride channel 2)
- Snx16 (Sorting nexin 16)
- rhea (rhea)
- trx (trithorax)
- CG6420 (uncharacterized protein)
- kis (kismet)
- upd3 (unpaired 3)
- scb (scab)
- Atg16 (Autophagy-related 16)
- alpha-Spec (alpha Spectrin)
- Dad (Daughters against dpp)
- Gfat2 (Glutamine:fructose-6-phosphate aminotransferase 2)
- Gmd (GDP-mannose 4,6-dehydratase)
- Su(H) (Suppressor of Hairless)
